Organism: Homo sapiens
Source: Enrichr library Rummagene transcription factors
Set type: gene sets mined from supplementary tables of open-access papers
Resource: https://rummagene.com/

Genes (253):
GAB4, IER2, ADAM10, GRK3, NFKBIZ, TRANK1, RASD1, SEC24B, PLEKHO1, TMSB10, GNG2, HLX, STK39, ADPRHL1, CCL3L1, PPP3R1, IRS2, PIK3AP1, PARP8, IGFBP7, CLEC14A, CBX5, SDE2, CXCR4, N4BP2,
RSBN1, PROM1, GSG1, PRKCE, MED13L, CLEC2D, LAMP5, ARL6IP5, LONRF1, HNRNPA1, DRC8, GABPB1, KLF6, RCC2, HSPA8, CUL3, BIN2, KLRC4, CCL18, ARSG, PRDX1, FOS, PELI2, TM9SF3, BLOC1S5,
FBXL4, DNAJB2, NIPSNAP3A, HMGB1, NFKB1, TMSB4X, RUNX2, DMTF1, COMMD3, PTMA, P4HA1, CTC1, SLC39A10, ANXA2R, IRF2BP2, TRIM13, DPYD, SLC20A1, AKAP13, MGME1, GAB2, DYRK1A, NFKBIA, RCC1, GAB3,
PABPC4, TAF9, TCF12, WDR74, WASHC4, CEP95, RPS12, MALT1, CNOT6L, SPAG6, TMX4, H2BC13, SKIL, GUCY1A1, SOCS2, BANK1, UHRF2, TOP2B, HNRNPA1L2, SLC35D1, ZEB2, HSPD1, BMI1, EEF1AKMT2, CD200,
DIAPH1, BIRC3, DDX5, LDLRAD4, STIM2, IKZF3, POLG2, GPCPD1, TNPO1, SUPT3H, INTS6, AFF1, WBP4, AMZ2, AKAP7, ZBTB10, TCL1A, IFNLR1, PTPRC, YPEL1, SCMH1, HIPK3, PLAC8, ZNRF2, SOX4,
OGFRL1, KLHL24, ARHGAP11A, ETS2, EP300, H2AZ1, APBB1IP, ZFYVE9, ARPP21, POMP, RAP1BL, BORCS5, FBXO11, TRA2B, CAMK2D, PPP1R10, SRSF3, UBE2J1, TRAF3IP2, ABHD17B, PURB, SPTBN1, H3-5, SENP6, TPT1P8,
OFD1, CCN2, GNB4, TAGAP, CD38, SKIDA1, FAIM, CDKN2C, DUSP1, DPYSL2, AMD1, PRDM2, H3-3A, ZNF652, WAPL, MRPS18B, IQCN, DIS3L, SLC38A2, TLE4, NEK3, NAA16, TRAPPC2, NSMAF, NGLY1,
XBP1, JUND, FTH1, CCNL1, BBIP1, STT3B, CCL3, NIPSNAP3B, GDI2, MLLT10, ARHGDIB, SIPA1, CALM2, OXSM, JUP, TUBA1A, RAP1B, SYPL1, DNTT, HENMT1, PFAS, RESF1, MBNL1, EEIG2, ARID5B,
MND1, RIC1, FOXP1, TPT1, COMMD3-BMI1, GTF2A1, KDM6A, NPY, LRRC8C, CCL3L3, MSL2, MAT2A, CDKN1B, EVI2A, PMAIP1, HNRNPU, CD109, HHEX, HIVEP2, SIAH2, RNF103, CLK1, EBF1, ZFP36L2, CPEB2,
SLC44A2, DNAJB14, RNF169, UNK, ETV6, UBA3, EMILIN2, THSD7A, SHOC2, RASSF2, IER5, GBGT1, RCSD1, TADA3, DIPK1C, ARL6IP1, KLRC1, HNRNPA1L3, TNFRSF14, ATP11B, ANKRD13C, TSC22D3, DOCK8, ARID2, RAD17,
DUSP16, SLC39A8, ARPC4

Set: PMC5263239-mmc2.xls-MLL-AF4 Patient Cells-Non-spreading Targets Gene Names 302 Unique KMT2A
Study: PMC5263239
